Organism: Drosophila melanogaster
Source: FlyBase phenotype annotations (phenotypic class, or the anatomical structure affected)

Genes whose perturbation gives this phenotype (2):
- RhoGEF2 (Rho guanine nucleotide exchange factor 2): RhoGEF2<4.1> PMID:9428514
- trbl (tribbles): trbl<EP1119> PMID:10850493

Phenotype: mesoderm anlage
Contiguous region of early embryonic cells that will invaginate to form the mesoderm during gastrulation (Campos-Ortega and Hartenstein, 1997).
Identifier: FBbt:00000104
Parent terms: is a developing embryonic structure; is a anlage
